Organism: Homo sapiens
Source: Enrichr library UK Biobank GWAS v1
Set type: genes mapped to variants associated with a trait
Resource: https://www.ukbiobank.ac.uk/tag/gwas/

Genes (12):
- STAT5A (signal transducer and activator of transcription 5A)
- PLA2G4A (phospholipase A2 group IVA)
- AFF2 (ALF transcription elongation factor 2)
- CD109 (CD109 molecule)
- SLC2A13 (solute carrier family 2 member 13)
- FOXO1 (forkhead box O1)
- FOXF1 (forkhead box F1)
- UBXN2B (UBX domain protein 2B)
- PRKAG2 (protein kinase AMP-activated non-catalytic subunit gamma 2)
- NPAS3 (neuronal PAS domain protein 3)
- QTMAN (queuosine-tRNA mannosyltransferase)
- STAG1 (STAG1 cohesin complex component)

Gene set: Pulse wave peak to peak time 4196 raw
